Pathway: Mercaptopurine Action Pathway
Species: Rattus norvegicus
Database: PathWhiz, Enrichment Map gene sets
Identifier: PW000267
Note: members projected from human orthologs

Genes (43):
- Abcc4 (ATP binding cassette subfamily C member 4)
- Abcc5 (ATP binding cassette subfamily C member 5)
- Ada (adenosine deaminase)
- Adcy2 (adenylate cyclase 2)
- Adk (adenosine kinase)
- Adsl (adenylosuccinate lyase)
- Adss2 (adenylosuccinate synthase 2)
- Ampd1 (adenosine monophosphate deaminase 1)
- Aox1 (aldehyde oxidase 1)
- Aprt (adenine phosphoribosyl transferase)
- Atad1 (ATPase family, AAA domain containing 1)
- Atic (5-aminoimidazole-4-carboxamide ribonucleotide formyltransferase/IMP cyclohydrolase)
- Dguok (deoxyguanosine kinase)
- Entpd5 (ectonucleoside triphosphate diphosphohydrolase 5)
- Entpd8 (ectonucleoside triphosphate diphosphohydrolase 8)
- Gart (phosphoribosylglycinamide formyltransferase, phosphoribosylglycinamide synthetase, phosphoribosylaminoimidazole synthetase)
- Gda (guanine deaminase)
- Gmpr (guanosine monophosphate reductase)
- Gmps (guanosine monophosphate synthase)
- Gucy1a2 (guanylate cyclase 1 soluble subunit alpha 2)
- Gucy1b1 (guanylate cyclase 1 soluble subunit beta 1)
- Guk1 (guanylate kinase 1)
- Hprt1 (hypoxanthine phosphoribosyltransferase 1)
- Impdh1 (inosine monophosphate dehydrogenase 1)
- Itpa (inosine triphosphatase)
- Nme6 (NME/NM23 nucleoside diphosphate kinase 6)
- Nudt2 (nudix hydrolase 2)
- Nudt5 (nudix hydrolase 5)
- Paics (phosphoribosylaminoimidazole carboxylase and phosphoribosylaminoimidazolesuccinocarboxamide synthase)
- Pde10a (phosphodiesterase 10A)
- Pde4d (phosphodiesterase 4D)
- Pfas (phosphoribosylformylglycinamidine synthase)
- Pnp (purine nucleoside phosphorylase)
- Ppat (phosphoribosyl pyrophosphate amidotransferase)
- Prps1l1 (phosphoribosyl pyrophosphate synthetase 1-like 1)
- Rac1 (Rac family small GTPase 1)
- Rrm2 (ribonucleotide reductase regulatory subunit M2)
- Slc28a3 (solute carrier family 28 member 3)
- Slc29a1 (solute carrier family 29 member 1)
- Slc29a2 (solute carrier family 29 member 2)
- Tpmt (thiopurine S-methyltransferase)
- Txn1 (thioredoxin 1)
- Xdh (xanthine dehydrogenase)
